Organism: Homo sapiens
Source: Orphanet rare diseases and associated genes

Associated genes (1):
- EIF4A3 (eukaryotic translation initiation factor 4A3): disease-causing germline mutation(s) (loss of function), PMID:24360804

Disease: Richieri Costa-Pereira syndrome
Richieri Costa-Pereira syndrome is characterized by short stature, Robin sequence, cleft mandible, pre/postaxial hand anomalies (including hypoplastic thumbs), and clubfoot. It has been described in 14 Brazilian families and in one unrelated French patient. Prominent low set ears and a highly arched palate were also observed. Transmission is autosomal recessive.
Identifier: ORPHA:3102
Parent terms: is a Acrofacial dysostosis; is a Orofacial clefting syndrome; is a Multiple congenital anomalies/dysmorphic syndrome without intellectual disability; is a Genetic multiple congenital anomalies/dysmorphic syndrome without intellectual disability
